Organism: Rattus norvegicus
Source: Gene Ontology annotations
Aspect: biological process
Evidence codes: IBA biological aspect of ancestor; IEA electronic annotation; ISO sequence orthology; ISS sequence or structural similarity; TAS traceable author statement

Genes annotated directly (7):
- Urod (uroporphyrinogen decarboxylase): acts upstream of or within, ISO
- Bdh2 (3-hydroxybutyrate dehydrogenase 2): involved in, ISS
- Fech (ferrochelatase): involved in, TAS PMID:9113083
- Hpx (hemopexin): acts upstream of or within, ISO | involved in, IBA
- Slc48a1 (solute carrier family 48 member 1): involved in, ISO
- Abcb6 (ATP binding cassette subfamily B member 6): involved in, ISS; IEA; ISO
- Hmox1: acts upstream of or within, ISO

Further genes annotated to more specific terms (24):
Abcb10 Abcc2 Abcg2 Alad Alas1 Alas2 Atp5if1 Blvra Blvrb Cox10 Cox15 Cpox Flvcr1 Fxn Hmbs Hmox2 Hnf1a Pgrmc1 Ppox Slc11a2 Tmem14c Tmem14cl1 Ugt1a1 Uros

GO term: heme metabolic process
The chemical reactions and pathways involving heme, any compound of iron complexed in a porphyrin (tetrapyrrole) ring.
Identifier: GO:0042168
Synonyms: haem metabolic process; haem metabolism; heme metabolism
Parent terms: is a porphyrin-containing compound metabolic process; is a pigment metabolic process
Child terms with annotated genes: heme biosynthetic process (21); heme oxidation (2); heme catabolic process (6)
